Pathway: BCR signaling pathway
Species: Rattus norvegicus
Database: NCI-Nature Pathway Interaction Database, Enrichment Map gene sets
Note: members projected from human orthologs

Genes (57):
Akt1, Bcl10, Bcl2a1, Blnk, Btk, Camk2g, Cd22, Cd72, Cd79b, Chuk, Csk, Csnk2a1, Dapp1, Dok1, Elk1, Ets1, Fcgr2b, Fos, Grb2, Hras, Ikbkb, Ikbkg, Inpp5d, Jun, Lyn,
Malt1, Map2k1, Map3k1, Map3k7, Map4k1, Mapk1, Mapk14, Mapk3, Mapk8, Nfkb1, Nfkbia, Nfkbib, Pdpk1, Pik3r1, Plcg2, Pou2f2, Ppp3ca, Ppp3cb, Ppp3cc, Pten, Ptpn6, Ptprc, Rac1, Raf1, Rasa1,
Rela, Sh3bp5, Shc1, Sos1, Syk, Traf6, Vav2
